Organism: Homo sapiens
Source: RegNetwork

Targets (4):
- CBL (Cbl proto-oncogene)
- CD247 (CD247 molecule)
- CD69 (CD69 molecule)
- ZAP70 (zeta chain of T cell receptor associated protein kinase 70)

Regulator: SLA2 (Src like adaptor 2)
